ABalapppapap
Caenorhabditis elegans, Alliance of Genome Resources curated wild-type expression

embryonic cell

Identifier: WBbt:0006578
Parent terms: is a apoptotic cell; is a embryonic cell

Genes expressed here (2):
- elt-6 (Transcription factor elt-6): (Nematoda Life Stage, in situ reporter) PMID:11532911
- egl-18 (Putative transcription factor egl-18): (Nematoda Life Stage, in situ reporter) PMID:11532911
